GO term: sphingomyelin phosphodiesterase activity
Species: Dictyostelium discoideum
Database: Gene Ontology annotations
Description: Catalysis of the reaction: H2O + sphingomyelin = ceramide + choline phosphate + H+.
Identifier: GO:0004767
Synonyms: sphingomyelinase activity
Parent terms: is a phosphoric diester hydrolase activity; is a sphingophospholipase activity
Child terms with annotated genes: sphingomyelin phosphodiesterase D activity (1)
Aspect: molecular function
Evidence codes: IEA electronic annotation; ISS sequence or structural similarity

Genes annotated directly (6):
- sgmD (hypothetical protein): enables, ISS
- DDB_G0272682 (cry34 related protein): enables, IEA
- sgmA (hypothetical protein): enables, IEA; ISS
- sgmC (metallophosphoesterase domain-containing protein): enables, IEA; ISS
- sgmB (metallophosphoesterase domain-containing protein): enables, IEA; ISS
- DDB_G0288017 (hypothetical protein): enables, IEA

Further genes annotated to more specific terms (1):
DDB_G0293534
